Abnormally lax or hyperextensible skin
Homo sapiens, Human Phenotype Ontology gene annotations

Identifier: HP:0008067
Synonyms: Abnormally loose or hyperelastic skin; Abnormally loose or stretchable skin
Parent terms: is a Abnormal elasticity of skin
Child terms with annotated genes: Cutis laxa (137); Hyperextensible skin (71); Excessive wrinkled skin (43); Increased number of skin folds (7)

Genes with this phenotype in their diseases (2):
- ADAMTS2 (ADAM metallopeptidase with thrombospondin type 1 motif 2): Dermatosparaxis Ehlers-Danlos syndrome (ORPHA:1901, frequent)
- ADAMTSL2 (ADAMTS like 2): Dermatosparaxis Ehlers-Danlos syndrome (ORPHA:1901, frequent)

Further genes annotated to more specific terms (186):
AARS1, ABCC6, ACD, AEBP1, AKT3, ALDH18A1, ALG12, ALG8, ANTXR1, ASXL1, ATP6AP1, ATP6AP2, ATP6V0A2, ATP6V1A, ATP6V1E1, ATP7A, B3GALT6, B3GAT3, B4GALT1, B4GALT7, BAZ1B, BCL11B, BRAF, BUD13, BUD23,
C1R, C1S, CD96, CDK13, CEP55, CFTR, CHST14, CHST3, CILK1, CLIP2, COG7, COL12A1, COL1A1, COL1A2, COL3A1, COL5A1, COL5A2, CSPP1, CSTA, DKC1, DLK1, DNAJC30, DSE, EBP, EFEMP1,
EFEMP2, EHMT1, EIF4H, ELN, EMILIN1, ENPP1, EXT1, EZH2, FBLN5, FBN1, FEM1B, FGD1, FGF20, FGFR2, FGFR3, FIG4, FKBP14, FKBP6, FLNA, FOXC1, GBA1, GGCX, GNB2, GORAB, GPX4,
GSN, GTF2I, GTF2IRD1, GTF2IRD2, H1-4, H4C5, HPGD, HRAS, IARS1, IFT140, IFT43, INSR, IPO8, KDM6B, KIAA0586, KMT2C, KRAS, LIMK1, LTBP1, LTBP4, LZTR1, MAN1B1, MAP2K1, MAP2K2, MAPRE2,
MEG3, MEGF8, METTL27, MLXIPL, MRAS, MRPS16, MRPS22, NAA10, NBAS, NCF1, NDUFB10, NDUFB11, NPR2, NSD1, OTUD5, PARN, PAX2, PDGFRB, PEX1, PIGA, PIK3R1, PITX2, PLOD1, PRDM5, PRMT7,
PTBP1, PTDSS1, PTEN, PTPN11, PUF60, PYCR1, RAD21, RAF1, RFC2, RIN2, RIT1, RMP64, RNU5B-1, RPS6KA3, RTEL1, RTL1, SEPTIN9, SH3PXD2B, SHOC2, SKI, SLC25A24, SLC26A2, SLC2A10, SLC39A13, SLC6A8,
SLC7A7, SMARCA2, SMARCD2, SON, SPINT2, SRD5A3, STX1A, SUZ12, TBL1XR1, TBL2, TBX15, TERC, TERT, TGFB2, TGM5, TINF2, TMEM270, TNXB, TRAF7, TRPS1, TUBB, TWIST2, VAC14, VIPAS39, VKORC1,
VPS33B, VPS37D, WDR19, WDR35, WDR37, WDR81, WLS, XYLT1, XYLT2, YY1, ZNF469
